Organism: Homo sapiens
Source: ChEA3, ARCHS4 co-expression library
Content: the 300 genes whose expression follows the factor's most closely across public RNA-seq samples

Co-expressed genes (300):
GLB1L2, PRRC2A, OR6C74, OR9I1, PPP1R10P1, NPBWR1, OR1B1, GAPDHS, PIGQP1, EIF4G1, CAD, U2AF2, LMNB2, H2AC11, HCFC1, OR2T7, INCENP, GCN1, LARP1, MAZ, NACC1, TRIM28, HNRNPUL1, PRPF8, HNRNPL,
ZNF512B, OVOL2, KRT8P50, LRRC59, CLDN25, CLUH, EEF2, SCRIB, ILF3, VARS1, HDGF, SSRP1, ZNF598, PRRC2B, FEM1AP3, BAG6, BLTP2, PRPF19, TRAF7, SUPT6H, NPLOC4, GTF3C1, GANAB, POM121, SMG5,
KDM5C, FOXM1, INTS1, ANKRD52, KIFC1, NSD2, DAZAP1, ERF, KPNB1, FBXL19, CARM1, UBQLN4, SREBF2, MTA1, PCNX3, IRAK1, HUWE1, RAI1, ATAD3A, RAD23B, CHD4, ATXN2L, UPF1, RECQL4, SEC16A,
RCC2, CHERP, YBX1, SLC7A1, SETD1A, NOP9, PRKCSH, ZC3H7B, CIZ1, SRCAP, SFTPA3P, ALYREF, IPO7, HDLBP, NCAPD2, ACIN1, GATAD2A, MYBBP1A, EIF3B, DVL1, HIRA, PSMD3, ZNF768, POLR1A, UBTF,
NFE2L1, SNRNP200, PIP5K1A, POLE, TRRAP, TAOK2, INPPL1, MDC1, AKT1, SLC4A2, DUS1L, RNF40, TSSK5P, TCF3, FAM168B, BOP1, TNPO2, GTF2H4, NOC2L, HNRNPAB, SCAF1, LONP1, E2F1, PYCR1, WIZ,
PRR12, GIT1, RPTOR, STRN4, ABL1, P4HB, NCOR2, MTA2, FKBP4, KMT2D, HYOU1, PES1, NEURL4, RANGAP1, EIF3C, ZNF664, CPSF1, NELFB, LSM14B, SENP3, CDC42BPB, AP3D1, TTLL12, DDB1, SYMPK,
CENPB, DVL3, MOGS, ELOCP4, NMTRS-TGA3-1, IGHD1-1, IGHD1-14, IGHD1-20, IGHD1-26, IGHD1-7, IGHD1OR15-1A, IGHD1OR15-1B, IGHD2-21, IGHD4-11, IGHD4-17, IGHD4-23, IGHD4-4, IGHD4OR15-4A, IGHD4OR15-4B, IGHD5-12, IGHD5-18, IGHD5-24, IGHD5-5, IGHD5OR15-5A, IGHD5OR15-5B,
IGHD6-13, IGHD6-19, IGHD6-25, IGHD6-6, IGHD7-27, IGHVIII-22-2, TRBD1, TRDD1, TRDD2, TRDD3, TRIM60P10Y, JPT2, ARHGDIA, QTRT1, LMNB1, RAVER1, ELOCP13, MROH2B, IGHD3OR15-3A, IGHD3OR15-3B, TSPY21P, KRTAP5-14P, CCDC85C, ATN1, DHX37,
MTND3P3, TSPY16P, ACTN4, YWHAEP2, MYBL2, STIP1, TICRR, ARFGAP1, ACLY, ATXN7L3, UBA1, SRRM2, ELOCP9, CDY8P, SBF1, SF3B2, IGHD2OR15-2A, IGHD2OR15-2B, AKT1S1, DDX42, RCC1, FASN, PIK3R2, PIEZO1, SLC1A5,
GOLGA2P7, TCF20, PLCG1, CIC, CBX2, AHCY, UBR4, KHSRP, DDX54, MAGEB6B, SF3B3, RRP1B, MTND3P20, KMT2B, SMARCD2, SAPCD2, SF1, TBC1D21, ENTR1, PPP3R2, CDC42BPG, BCL9L, UBAP2L, SRRT, FBRSL1,
CSNK1E, MAST2, REPIN1, AARS1, CDK16, USP5, PLXNA1, FUS, TAF15, PPP6R1, CPSF7, UBE3C, PABPC4, SACK1H, LRP5, ARHGAP35, IPO4, DDX11, HNRNPU, SLC25A10, PRKDC, URB1, WDR5, CCAR2, PNPT1,
SART1, PKM, PTPN23, GNB1, POM121C, MLLT1, IGKV2D-36, PCBP2, FAM120A, LRPPRC, SND1, UBE2S, TRAP1, ELOCP10, ELOCP34, IRF2BP1, IQGAP3, SZRD1, PKN3, NT5DC2, CKAP5, MPRIP, SLC39A7, PTPA, CAPN15

Transcription factor: FOXK2 (forkhead box K2)
